# gastrointestinal system disease

Organism: Xenopus tropicalis
Source: Alliance of Genome Resources disease annotations
Further genes annotated only to more specific terms: 2333
Evidence codes: IEA electronic annotation

A disease of anatomical entity that is located in the gastrointestinal tract.

Associated genes (51):
- cftr (cystic fibrosis transmembrane conductance regulator): implicated via orthology, IEA based on CFTR (Hsa)
- xdh (xanthine dehydrogenase): implicated via orthology, IEA based on Xdh (Rno)
- cxcr4 (C-X-C motif chemokine receptor 4): implicated via orthology, IEA based on CXCR4 (Hsa)
- ercc1 (excision repair cross-complementation group 1): marker via orthology, IEA based on ERCC1 (Hsa)
- bmp4 (bone morphogenetic protein 4): marker via orthology, IEA based on BMP4 (Hsa); IEA based on Bmp4 (Rno)
- cfd (complement factor D): marker via orthology, IEA based on Cfd (Rno)
- slc6a14 (solute carrier family 6 member 14, gene 1): implicated via orthology, IEA based on SLC6A14 (Hsa)
- ace (angiotensin I converting enzyme): implicated via orthology, IEA based on Ace (Rno)
- shh (sonic hedgehog): marker via orthology, IEA based on SHH (Hsa); IEA based on Shh (Rno) | implicated via orthology, IEA based on SHH (Hsa)
- slc6a14.2 (solute carrier family 6 member 14, gene 2): implicated via orthology, IEA based on SLC6A14 (Hsa)
- gdnf (glial cell derived neurotrophic factor): marker via orthology, IEA based on Gdnf (Rno)
- runx3 (RUNX family transcription factor 3): implicated via orthology, IEA based on RUNX3 (Hsa)
- pla2g4a (phospholipase A2 group IVA): implicated via orthology, IEA based on PLA2G4A (Hsa)
- slc11a1 (solute carrier family 11 member 1): implicated via orthology, IEA based on SLC11A1 (Hsa)
- gli3 (GLI family zinc finger 3): marker via orthology, IEA based on Gli3 (Rno)
- edn1 (endothelin 1): marker via orthology, IEA based on Edn1 (Rno)
- f10 (coagulation factor 10): marker via orthology, IEA based on F10 (Rno)
- igf2 (insulin like growth factor 2): marker via orthology, IEA based on IGF2 (Hsa)
- f5 (coagulation factor V (proaccelerin, labile factor)): marker via orthology, IEA based on F5 (Rno)
- serpinh1 (serpin peptidase inhibitor, clade H (heat shock protein 47), member 1, (collagen binding protein 1)): marker via orthology, IEA based on Serpinh1 (Rno) | implicated via orthology, IEA based on Serpinh1 (Rno)
- hoxa13 (homeobox A13): marker via orthology, IEA based on Hoxa13 (Rno)
- f3 (coagulation factor III (thromboplastin, tissue factor)): marker via orthology, IEA based on F3 (Rno)
- mecp2 (methyl-CpG binding protein 2): implicated via orthology, IEA based on MECP2 (Hsa)
- cyp1a1 (cytochrome P450 family 1 subfamily A member 1): implicated via orthology, IEA based on CYP1A1 (Hsa)
- vcam1 (vascular cell adhesion molecule 1): implicated via orthology, IEA based on VCAM1 (Hsa)
- kit (KIT proto-oncogene receptor tyrosine kinase): implicated via orthology, IEA based on KIT (Hsa)
- gli2 (GLI family zinc finger 2): marker via orthology, IEA based on GLI2 (Hsa), Gli2 (Rno)
- cd44 (CD44 molecule (IN blood group)): marker via orthology, IEA based on CD44 (Hsa)
- hdac8 (histone deacetylase 8): marker via orthology, IEA based on HDAC8 (Hsa)
- slco1b3 (solute carrier organic anion transporter family member 1B3): marker via orthology, IEA based on SLCO1B3 (Hsa)
- ccn2 (cellular communication network factor 2): marker via orthology, IEA based on Ccn2 (Rno)
- tf (transferrin): implicated via orthology, IEA based on TF (Hsa)
- ern1 (endoplasmic reticulum to nucleus signaling 1): implicated via orthology, IEA based on Ern1 (Rno)
- msh6 (mutS homolog 6): implicated via orthology, IEA based on MSH6 (Hsa)
- msh3 (mutS homolog 3): implicated via orthology, IEA based on MSH3 (Hsa)
- tgfb1 (transforming growth factor beta 1): marker via orthology, IEA based on Tgfb1 (Rno)
- vwf (von Willebrand factor): marker via orthology, IEA based on Vwf (Rno)
- serpine1 (serpin peptidase inhibitor, clade E (nexin, plasminogen activator inhibitor type 1), member 1): marker via orthology, IEA based on SERPINE1 (Hsa)
- apc (adenomatous polyposis coli): implicated via orthology, IEA based on APC (Hsa)
- dnmt1 (DNA methyltransferase 1): marker via orthology, IEA based on Dnmt1 (Rno)
- slc26a9 (solute carrier family 26 (anion exchanger), member 9): implicated via orthology, IEA based on SLC26A9 (Hsa)
- fgfr2 (fibroblast growth factor receptor 2): marker via orthology, IEA based on Fgfr2 (Rno)
- xbp1 (X-box binding protein 1): marker via orthology, IEA based on Xbp1 (Rno)
- hes1 (hes family bHLH transcription factor 1): marker via orthology, IEA based on Hes1 (Rno)
- serpinc1 (serpin peptidase inhibitor, clade C (antithrombin), member 1): implicated via orthology, IEA based on SERPINC1 (Hsa)
- hoxd13 (homeobox D13): marker via orthology, IEA based on Hoxd13 (Rno)
- notch1 (notch 1 receptor): implicated via orthology, IEA based on Notch1 (Rno)
- col3a1 (collagen, type III, alpha 1 (Ehlers-Danlos syndrome type IV, autosomal dominant)): marker via orthology, IEA based on Col3a1 (Rno)
- slc9a3 (solute carrier family 9 member A3): implicated via orthology, IEA based on SLC9A3 (Hsa)
- tnfaip6 (TNF alpha induced protein 6): implicated via orthology, IEA based on Tnfaip6 (Rno)
- npsr1 (neuropeptide S receptor 1): implicated via orthology, IEA based on NPSR1 (Hsa)

Identifier: DOID:77
Synonyms: alimentary system disease; Cholera Infantum; digestive system disease; digestive system diseases; digestive system disorder; Functional Gastrointestinal Disorder
Parent terms: is a disease of anatomical entity
Child terms with annotated genes: autoimmune disease of gastrointestinal tract (189); autosomal recessive cutis laxa type IC (1); diarrhea (37); gastroenteritis (331); pancreas disease (723); hepatobiliary disease (1266); mouth disease (549); intestinal disease (1048); appendix disease (1); esophageal disease (239); stomach disease (347); Gastrointestinal Motility Disorders (18); Digestive System Abnormalities (116); Digestive System Neoplasms (1231); Peritoneal Diseases (26); Gastrointestinal Neoplasms (1099); Digestive System Fistula (14); Gastrointestinal defects and immunodeficiency syndrome (1)
